# increased stomach pH

Organism: Mus musculus
Source: Mouse Genome Informatics, Mammalian Phenotype annotations of single-gene genotypes

change in the function of the secretory and buffer systems of the stomach that control the relative acidity or alkalinity, such that the acidity is decreased, as indicated by the decreased concentration of hydrogen ion

Genes whose perturbation gives this phenotype (15):
- Atp4a (ATPase, H+/K+ exchanging, gastric, alpha polypeptide): Atp4a<m1Btlr>/Atp4a<m1Btlr> PMID:21976678; Atp4a<tm1.1Ocalv>/Atp4a<tm1.1Ocalv> PMID:27491072; Atp4a<tm1.1Ocalv>/Atp4a<+> PMID:27491072
- Atp4b (ATPase, H+/K+ exchanging, beta polypeptide): Atp4b<tm1Ird>/Atp4b<tm1Ird> PMID:10464136
- Cckbr (cholecystokinin B receptor): Cckbr<tm1Kpn>/Cckbr<tm1Kpn> PMID:8978369
- Clic5 (chloride intracellular channel 5): Clic5<jbg>/Clic5<jbg> PMID:20357015
- Gast (gastrin): Gast<tm1Tcw>/Gast<tm1Tcw> PMID:9287997
- Hrh2 (histamine receptor H2): Hrh2<tm1Yfks>/Hrh2<tm1Yfks> PMID:12729842
- Il6st (interleukin 6 signal transducer): Il6st<tm1Ern>/Il6st<tm1Ern> PMID:14699500
- Kcne2 (potassium voltage-gated channel, Isk-related subfamily, gene 2): Kcne2<tm1Gwab>/Kcne2<tm1Gwab> PMID:16754665; Kcne2<tm1Gwab>/Kcne2<+> PMID:16754665; Kcne2<tm1Gwab>/Kcne2<tm1Gwab> PMID:21084694; 1 more
- Kcnq1 (potassium voltage-gated channel, subfamily Q, member 1): Kcnq1<tm1Apf>/Kcnq1<tm1Apf> PMID:11120752
- Mcoln1 (mucolipin 1): Mcoln1<tm1Asoy>/Mcoln1<tm1Asoy> PMID:21111738
- Nkx6-3 (NK6 homeobox 3): Nkx6-3<tm1Shiv>/Nkx6-3<tm1Shiv> PMID:18347062
- Rogdi (rogdi homolog): Rogdi<tm1.2Ics>/Rogdi<tm1.2Ics> PMID:38172607
- Slc26a9 (solute carrier family 26, member 9): Slc26a9<tm1Sole>/Slc26a9<tm1Sole> PMID:19004773
- Snx10 (sorting nexin 10): Snx10<tm1a(EUCOMM)Raba>/Snx10<tm1a(EUCOMM)Raba> PMID:25811986
- Trim50 (tripartite motif-containing 50): Trim50<tm1Hta>/Trim50<tm1Hta> PMID:22872646

Identifier: MP:0008006
Synonyms: elevated stomach pH
Parent terms: is a abnormal stomach pH
